Organism: Caenorhabditis elegans
Source: Alliance of Genome Resources disease annotations
Evidence codes: IEA electronic annotation

Associated genes (1):
- hosl-1 (Hormone-sensitive lipase): implicated via orthology, IEA based on LIPE (Hsa)

Disease: familial partial lipodystrophy type 6
A familial partial lipodystrophy characterized by autosomal recessive inheritance that has material basis in mutation in the LIPE gene on chromosome 19q13.
Identifier: DOID:0070206
Synonyms: familial partial lipodystrophy associated with LIPE mutations; FPLD6; LIPE-related condition; LIPE-related familial partial lipodystrophy; LIPE-related FPLD
Parent terms: is a familial partial lipodystrophy; is a autosomal recessive disease
